# intermediate coronary syndrome

Organism: Mus musculus
Source: Alliance of Genome Resources disease annotations
Evidence codes: IEA electronic annotation

Precordial pain at rest, which may precede a MYOCARDIAL INFARCTION.

Associated genes (22):
- Ace (angiotensin I converting enzyme): marker via orthology, IEA based on ACE (Hsa)
- Agt (angiotensinogen): marker via orthology, IEA based on AGT (Hsa)
- Agtr1a (angiotensin II receptor, type 1a): marker via orthology, IEA based on AGTR1 (Hsa)
- Agtr1b (angiotensin II receptor, type 1b): marker via orthology, IEA based on AGTR1 (Hsa)
- Akt1 (Akt serine/threonine kinase 1): marker via orthology, IEA based on AKT1 (Hsa)
- Apoa4 (apolipoprotein A-IV): marker via orthology, IEA based on APOA4 (Hsa)
- Bdnf (brain derived neurotrophic factor): marker via orthology, IEA based on BDNF (Hsa)
- Crp (C-reactive protein, pentraxin-related): marker via orthology, IEA based on CRP (Hsa)
- Edn1 (endothelin 1): marker via orthology, IEA based on EDN1 (Hsa)
- F7 (coagulation factor VII): marker via orthology, IEA based on F7 (Hsa)
- Hmgcr (3-hydroxy-3-methylglutaryl-Coenzyme A reductase): implicated via orthology, IEA based on HMGCR (Hsa)
- Itga2 (integrin alpha 2): implicated via orthology, IEA based on ITGA2 (Hsa)
- Itgam (integrin alpha M): marker via orthology, IEA based on ITGAM (Hsa)
- Itih4 (inter alpha-trypsin inhibitor, heavy chain 4): implicated via orthology, IEA based on ITIH4 (Hsa)
- Mir126a (microRNA 126a): marker via orthology, IEA based on MIR126 (Hsa)
- Mmp1a (matrix metallopeptidase 1a (interstitial collagenase)): implicated via orthology, IEA based on MMP1 (Hsa)
- Mmp1b (matrix metallopeptidase 1b (interstitial collagenase)): implicated via orthology, IEA based on MMP1 (Hsa)
- Pten (phosphatase and tensin homolog): marker via orthology, IEA based on PTEN (Hsa)
- Selp (selectin, platelet): marker via orthology, IEA based on SELP (Hsa)
- Serpinc1 (serine (or cysteine) peptidase inhibitor, clade C (antithrombin), member 1): implicated via orthology, IEA based on SERPINC1 (Hsa)
- Sod3 (superoxide dismutase 3, extracellular): marker via orthology, IEA based on SOD3 (Hsa)
- Txn1 (thioredoxin 1): marker via orthology, IEA based on TXN (Hsa)

Further genes annotated to more specific terms (1):
Icam1

Identifier: DOID:8805
Synonyms: angina at rest; anginal chest pain at rest; impending infarction; Myocardial Preinfarction Syndrome; myocardial preinfarction syndromes; Preinfarction Angina
Parent terms: is a coronary artery disease; is a Angina Pectoris
Child terms with annotated genes: Prinzmetal angina (1)
